microRNA family: miR-374-5p (seed UAUAAUA)
Species: Homo sapiens
Database: TargetScanHuman 8.0
Description: Members: hsa-miR-374a-5p UUAUAAUACAACCUGAUAAGUG; hsa-miR-374b-5p AUAUAAUACAACCUGCUAAGUG
Method: default predictions from seed matches in 3' UTRs; a lower score predicts stronger repression

Cumulative weighted context++ score -0.4 or lower (12):
- BOLA3 (bolA family member 3)
- CCL2 (C-C motif chemokine ligand 2)
- CCL8 (C-C motif chemokine ligand 8)
- EN1 (engrailed homeobox 1)
- HSBP1 (heat shock factor binding protein 1)
- KCTD19 (potassium channel tetramerization domain containing 19)
- NCK1 (NCK adaptor protein 1)
- NPPC (natriuretic peptide C)
- NTF3 (neurotrophin 3)
- PRR16 (proline rich 16)
- TMEM185A (transmembrane protein 185A)
- TMEM267 (transmembrane protein 267)

Score from -0.4 to -0.2 (65):
SCRN3, CEBPB, WNT16, C19orf81, STMN2, TMEM108, SLC15A4, VWC2, SUCNR1, TENT2, CRIM1, ARL5A, ELOVL7, COA8, PARP8, SMAD6, OSTF1, DUSP19, EIF2S2, NHLRC2, BMP2, NLN, C1QL3, ZCWPW2, PNRC1,
STYX, GADD45A, PDE7B, GNB2, CYP26A1, IL10, GTF2A2, NFIL3, LCA5, FGF18, NEUROG2, CDA, SRSF7, MLX, GNPNAT1, SIX6, INHBA, HAPLN1, NKX2-2, RGS14, PITX2, WNT5A, PIGW, DBR1, SEC23B,
RORA, TCERG1, CADM2, MZT1, ARL15, CNIH1, HSDL2, C11orf87, CYP7B1, FAM13C, FBXL3, KIF20A, ADORA2B, MMP14, MEF2D

Score weaker than -0.2, or not scored (673):
CA12, FBXO42, ABCA8, PCDHA11, CD47, KLF7, ABAT, STK4, UHMK1, ZNF189, HGF, SCIN, CCNL1, PLEKHM3, SYNE1, CERS3, ADAM10, RNF44, SSX2IP, ATP1A1, RHOQ, ZSWIM6, FOSB, TLE4, FAM216A,
PDE4A, PAPPA, DNMT3A, KDM7A, ATF2, ARHGAP23, ZCCHC14, NUMBL, TRAPPC13, TOR1AIP1, CNST, MSH3, GABPB2, SERTAD4, EDEM3, HES1, KIRREL1, HR, HOXA1, ST8SIA4, PPIG, IRS4, CCDC148, UBE2E3, RNF11,
ZBTB46, UBE2H, FGF9, NFIB, POC1B-GALNT4, SKIC3, MON2, HLF, AP005482.1, DYRK1A, PPP2R2C, ABR, KIAA0408, PTPN11, PRKG1, STK38L, CSMD1, COG3, N4BP2, EPB41L1, BTBD7, ZBTB20, PAPLN, ELAC2, RYBP,
WNT3, DNAJC6, LIN9, TFAP4, RASA2, SOX4, PCF11, TMEM123, BCL11B, CLIP4, SLC6A14, GRIN2B, AFF1, RNF14, BTBD9, HEG1, NR4A2, TCF21, SP3, SRCIN1, SPPL2A, ZNF462, BMPER, PHACTR2, MIPOL1,
ATP8B2, RELCH, GLG1, DENND4A, RCAN1, PRIMA1, SYT14, RRP15, SCN5A, TRPV3, PCDHA4, SAP30, RSRC2, PCDH10, TTBK2, SNTB2, PNPT1, PCDHA9, ZNF771, SRFBP1, GTPBP10, TMEM38B, CCDC89, PRKCA, FOXG1,
RC3H1, AMN, HERC2, PLPP3, ASCL1, CYP26B1, CTDNEP1, NFIX, RALA, ADAMTS5, MAPK6, ZC3H6, LARP4, PABPC1, SPRY2, NOVA1, KTN1, SLC6A17, MBNL1, HSPE1-MOB4, FECH, ST18, SLC35B3, SCN1A, NR4A3,
GPR50, ZNF81, ARIH2, ANKRD13C, LDLRAD4, PKIA, TTLL7, DSEL, SLC35A3, ANAPC16, LARP4B, TBC1D9, CCNE2, SEMA5A, LCOR, PSMF1, ETV3, FRMPD4, MAP3K2, RER1, SLC7A14, CALCOCO1, EPHA8, NRG2, GMEB1,
USP47, SNTG1, IQCK, PHF21A, ZNF236, NFKBIZ, PURG, HSD11B1, DMXL1, DSG3, CHD7, MYO10, IGSF10, RAB2A, PWWP3B, PRRG1, UBE2I, SRGAP1, TRAPPC8, SLC10A7, PTPRG, PSME3, SLC30A1, SLC71A1, PDE10A,
RORB, LMLN, LHFPL2, ZNF207, SPICE1, SGIP1, UBE2J1, ANKRD12, EGR2, BEND4, TPRG1, CRTC2, HAPSTR1, ZFP91, ST8SIA2, RIC1, ATP2B2, SNTB1, PDE8B, ZBTB34, HOXA11, PALS2, UST, PAPPA2, MINAR1,
CEP350, MAP2, PLXNA2, DLG3, SERTAD2, PIK3CA, POMP, IQSEC2, VCPIP1, NR3C1, SLC30A5, CYTH3, MCFD2, CELF2, PCDHAC2, PPP1R3F, NCKAP1, EIF4E, GPR75, RNF214, RAB38, STX7, CD40LG, NUAK1, HSPH1,
CAMSAP2, ANK3, ATAD2, SLIT3, NEDD4L, BRINP3, PUM2, RAI1, CSNK1G1, UBXN4, PCNX1, MAP2K6, EPS15, NOG, FAM169A, JMY, ETV5, METRNL, PDPK1, SLC25A33, SP1, GRAMD4, SEZ6, OSBP, MED13,
NRK, RMND5A, SF1, DGAT2, SLC2A2, ANTXR2, MAPRE2, SEC23IP, PCDHA13, RBM27, EFNA2, MME, SMARCAD1, USP30, DESI1, EN2, PSD2, NCOA2, CTTNBP2NL, DACH1, TFDP1, HECTD4, WRN, TXNL1, PRKCE,
NPTX2, SHOC2, GABPA, ATXN1, GTPBP1, FGF5, MYO9A, TGFA, ZC3H7B, ELAVL4, CPEB4, ZDHHC20, HECTD1, ATXN7, SRPK2, ADGRL2, ZCCHC24, RAB22A, MBNL2, RIPOR2, TAFA2, ZBTB43, EDAR, RFTN2, TEAD3,
KRR1, EIF2AK4, DOK6, MEX3A, LARP1, MYLK, RTKN2, POGZ, AK4, NRN1, CYFIP1, AGFG2, HSPA9, FGFR2, LSAMP, ZMAT3, NAA35, KAT6A, AKT1, LEMD3, ZNF644, PIKFYVE, PCDHA5, ONECUT2, DUSP6,
VEGFC, LPAR1, STX17, SPTLC1, MSX1, STRN, ZDHHC9, RAB5B, SMYD4, CRAMP1, CSRNP3, SYP, PURA, RSF1, MYORG, BICC1, PLXNC1, BSDC1, CDC73, ASPN, GAS7, CEMIP, RAB10, CILK1, EFNB2,
RANBP9, PARD6B, ST6GALNAC3, QTMAN, SEMA3D, NTN1, TLR4, NFYB, ESRRG, MINDY2, CALD1, FABP2, WNT2B, NEUROD1, RFX3, TMSB10, ADNP, SETD7, FBXO32, KERA, ATAD1, SP4, CCN6, NEO1, UBA6,
SETD1B, YOD1, BZW1, IFIT5, MTCL3, C5orf47, ARID2, MAP2K4, PAQR3, RNF222, XK, HDAC9, HSPA4, ZZZ3, WWC2, MECP2, DIPK2A, MSI2, FZD5, DNAJC22, KANSL1L, SH3BP5, SLC25A16, TAF4B, SLC6A5,
ZBTB10, SCN2B, ZEB2, SYDE2, MBD5, POU4F1, LPAR3, HUNK, AKAP6, PMPCB, UGCG, DR1, ACTN1, ARHGAP20, PITPNC1, TBX4, CREB1, GLIS3, TET3, MYT1L, VCAM1, KLHL29, RFX4, TXLNB, GPT2,
UBE2B, CNTN4, MIA2, EIF4G1, FOXO1, LHX5, TSPOAP1, TENM1, TMEM184C, CDYL2, NXPE3, SOCS4, HCFC1, HOXD11, CRK, MED12L, ONECUT3, CHRM2, FOXP1, TNRC6A, SETD2, ARL2BP, FNIP1, CEBPA, AC006946.15,
RP11-407N17.3, KLHL18, RNF115, EDIL3, PI15, PTEN, SNRPC, CORO1C, ACVR2B, PDP2, ING1, SATB1, FRS2, TNRC18, MFAP3L, ZER1, CDK19, METTL21A, STXBP5, RAB1A, CYBRD1, STUM, ARHGAP5, TCF4, PMEPA1,
GRAMD1B, SLC30A10, DCUN1D1, CTDSPL2, SPOPL, ACTN4, NUP85, FAM222B, SHISA6, CAPZA2, ATMIN, H3-3B, PPM1H, VAMP2, APC, WDR11, SPPL3, KCNN3, PDZD2, ZC3H8, TACC1, LPP, ASB4, INHBB, PPM1K,
PCDHA12, ARHGEF40, NCOA1, KLF3, TET2, CCL22, ZNF516, RNF38, PTGES3L, BACE1, TMC7, PKNOX1, GPC6, ZNF423, DZIP1, PCDHA1, KLF8, FGF12, PROK2, CRNKL1, BARHL2, EIF3A, BIRC3, SKI, RALGDS,
FOXD2, PRPF40A, CDC42BPG, CNOT2, RBFOX2, CAND1, CLDN14, PCDHAC1, ETNK1, ADRB1, PPTC7, ABCB11, DNAJB1, IL1RAPL1, PELI1, SCOC, PCDHA10, AMD1, NRDE2, GATA3, NMT1, MYZAP, CSMD2, DCLK1, OCRL,
RASA1, C11orf58, QKI, USP38, ARCN1, PCDHA6, GNPTG, CFAP44, L3HYPDH, PDE4D, AKT3, CREB3L2, USP15, EPHA4, SHANK3, MKX, ERC1, ZNF710, TAF5L, BCAT1, TRERF1, RGS7BP, ZDHHC5, SETBP1, L1CAM,
CNOT8, DCAF1, FOXD3, TNKS2, BLOC1S6, GBX2, PCDHA8, HOXA10, ABCG2, PHRF1, DCP2, PDE3A, GPR161, SLC24A2, ACSL6, LIG3, WDR37, EIF4G2, ZNF281, GOPC, SNX17, MEIS1, TRPM3, RFESD, PLD5,
PLCE1, CDC42EP3, FZD8, XPOT, MGAT4A, PCDHA3, ITGB1BP1, PPARGC1A, ZFAND4, SLC16A1, NCBP1, TAOK1, FAF2, PGR, PCDHA7, AFF4, NFIA, ZNF704, PCGF3, CHST2, COPS2, PAX6, MOB4, MEX3B, TMEM161B,
TOP1, ABCE1, ETV6, HIPK2, MAPK1IP1L, SWT1, PCDHA2, MICAL2, NIPBL, JAM2, AFF3, AHDC1, ANLN, KCNJ6, PPP6R1, DMD, RAB21, DZIP1L, BHLHE40, RASSF8, PRPF38B, ZDHHC3, NR2F2
